# 14581339-SuppTable6

Organism: Homo sapiens
Source: Harmonizome dataset GeneSigDB Published Gene Signatures
Set type: PubMedID
Association: gene-PubMedID associations by PubMedID of publication reporting gene signature
Measurement: association by data aggregation

Genes (41):
ADSL, ALDOB, ATP5MC3, CCDC17, CCT4, CDC123, CLNS1A, CPB2, CPSF6, DNAAF1, EIF4A1, FOSB, JUND, KCNJ15, KDELR1, MCTS1, MRPS35, NFKBIA, NUDT21, PHB1, PHB2, PHYKPL, PIGA, PPIF, PRCC,
PRDX2, R3HDM1, RAB8A, RRAD, SCAMP3, SCGB1A1, SIAH1, SLC15A2, SMNDC1, SNRPD1, STX11, SYNCRIP, UBAP2L, UBE3B, UGGT1, ZFR

Study: PMID:14581339
Link: http://genesigdb.org/genesigdb/signaturedetail.jsp?signatureId=14581339-SuppTable6
